Organism: Homo sapiens
Source: Harmonizome dataset PFOCR Pathway Figure Associations 2024
Set type: pathway
Association: protein-pathway associations extracted from figures in published literature
Measurement: association by literature curation

Genes (7):
- CTNNB1 (catenin beta 1)
- EPHA4 (EPH receptor A4)
- HES1 (hes family bHLH transcription factor 1)
- NOTCH2 (notch receptor 2)
- SMAD1 (SMAD family member 1)
- SMAD3 (SMAD family member 3)
- TWIST1 (twist family bHLH transcription factor 1)

Set: PMC3210079__F8
Jagged1 functions downstream of Twist1 in the specification of the coronal suture and the formation of a boundary between osteogenic and non-osteogenic cells (Pathway Figure Optical Character Recognition, )
Study: PMC3210079
Link: https://pfocr.wikipathways.org/figures/PMC3210079__F8.html
